Organism: Homo sapiens
Source: GenCC gene-disease validity submissions

Genes (1):
- ANKRD11 (ankyrin repeat domain 11): definitive (autosomal dominant, Ambry Genetics); definitive (autosomal dominant, ClinGen) PMID:17986521 PMID:21782149; definitive (autosomal dominant, Illumina) PMID:21782149 PMID:25125236; strong (autosomal dominant, Labcorp Genetics (formerly Invitae)) PMID:611192 PMID:17986521; 3 more

Disease: KBG syndrome
Identifier: MONDO:0007846
